Phenotype: increased protein localization to chromatin during vegetative growth
Species: Schizosaccharomyces pombe
Database: PomBase single-locus phenotype annotations
Description: A cell phenotype observed in the vegetative growth phase of the life cycle in which the localization of a protein to chromatin is increased.
Identifier: FYPO:0003011
Synonyms: increased protein localisation to chromatin
Parent terms: is a abnormal protein localization to chromatin during vegetative growth
Child terms with annotated genes: increased protein localization to chromatin during cellular response to methyl methanesulfonate (2); increased protein localization to chromatin during mitotic S phase (1); increased protein localization to chromatin at rDNA (10); increased protein localization to chromatin at tRNA genes (2); increased protein localization to chromatin at protein coding gene (4); increased protein localization to chromatin during mitotic G2 phase (2); increased protein localization to chromatin at replication origin (7); increased protein localization to chromatin at chromosome arms (4); increased protein localization to chromatin at RNA polymerase II promoter during vegetative growth (5); increased protein localization to chromatin during mitotic G1 phase (1); increased protein localization to heterochromatin at centromere inner repeat (7); increased protein localization to chromatin at stalled replication fork (2); increased protein localization to chromatin at MCB promoters during vegetative growth (6); increased histone H3 localization to chromatin (2); increased protein localization to chromatin at ncRNA genes (1); increased protein localization to chromatin at promoter (5); increased protein localization to chromatin during cellular response to hydroxyurea (2)

Genes whose perturbation gives this phenotype (5):
- mcm4 (MCM DNA helicase complex subunit Mcm4): cdc21-M68 (unknown, Not assayed or wild type, Western blot assay) PMID:32341083
- lem2 (LEM domain nuclear inner membrane protein Heh1/Lem2): lem2delta (deletion, Chromatin immunoprecipitation experiment) PMID:27451393
- cnp1 (centromere-specific histone H3 CENP-A): cnp1+ (wild_type, Overexpression, microscopy) PMID:23936074
- nse2 (Smc5-6 complex non-SMC SUMO ligase subunit Nse2): nse2-SA (amino_acid_mutation, Not assayed or wild type, cell growth assay) PMID:21976700
- mit1 (SHREC complex ATP-dependent chromatin remodeller Mit1): mit1delta (deletion, Chromatin immunoprecipitation experiment) PMID:17289569

Further genes annotated to more specific terms (49):
- atf1 (Atf-CREB family transcription factor Atf1)
- brc1 (BRCT domain protein Brc1)
- cbf11 (DNA-binding transcription factor, CBF1/Su(H)/LAG-1 family Cbf11)
- cbp1 (ARS-binding protein Cbp1)
- cdc13 (G2/M B-type cyclin Cdc13)
- cdc18 (MCM loader)
- cdc20 (DNA polymerase epsilon catalytic subunit Cdc20)
- cds1 (replication checkpoint kinase cds1)
- cdt1 (DNA replication licensing factor Cdt1)
- cha4 (transcription factor Cha4)
- chk1 (protein kinase Chk1)
- chp2 (heterochromatin (HP1) family chromodomain protein Chp2)
- clr1 (SHREC complex intermodule linker subunit Clr1)
- clr2 (SHREC complex subunit Clr2)
- clr3 (class 2 histone deacetylase Clr3)
- csk1 (cyclin-dependent kinase-activating kinase Csk1)
- ctp1 (CtIP family endonuclease)
- dcr1 (dicer)
- eri1 (double-strand siRNA ribonuclease Eri1)
- gad8 (serine/threonine protein kinase (AGC family) Gad8)
- gcn5 (SAGA complex histone acetyltransferase catalytic subunit Gcn5)
- hrp1 (CENP-A chaperone, CHD family Hrp1)
- htb1 (histone H2B Htb1)
- ies6 (Ino80 complex subunit Les6)
- lsd1 (histone demethylase SWIRM1)
- lsk1 (P-TEFb-associated cyclin-dependent protein kinase Lsk1)
- nrm1 (protein nrm1)
- oca2 (serine/threonine protein kinase Oca2)
- rad3 (ATR checkpoint kinase Rad3)
- rad50 (DNA repair protein Rad50)
- rep2 (transcriptional activator MBF subunit Rep2)
- res2 (MBF transcription factor complex subunit Res2)
- rif1 (telomere length regulator Rif1)
- rnh1 (ribonuclease H Rnh1)
- rpb1 (DNA-directed RNA polymerase II subunit Rpb1)
- sds21 (serine/threonine protein phosphatase PP1 catalytic subunit Sds21)
- sen1 (helicase Sen1)
- sep1 (DNA-binding forkhead transcription factor Sep1)
- set1 (histone H3-K4 methyltransferase Set1)
- sld3 (DNA replication pre-initiation complex subunit Sld3)
- spt16 (histone H2A-H2B chaperone, FACT complex subunit Spt16)
- swi6 (heterochromatin (HP1) family chromodomain protein Swi6)
- taz1 (telomere length regulator)
- top1 (DNA topoisomerase I)
- tor1 (TORC2 serine/threonine protein kinase Tor1)
- tor2 (TORC1 serine/threonine protein kinase Tor2)
- trr1 (thioredoxin reductase Trr1)
- wpl1 (WAPL family protein)
- yox1 (MBF complex corepressor Yox1)
